Organism: Homo sapiens
Source: Enrichr library PheWeb 2019
Set type: genes mapped to variants associated with a trait
Resource: http://pheweb.sph.umich.edu/

Genes (21):
ATP8A2 BMS1 CCN2 CDH13 CDK17 COMP CXCR4 DIAPH2 HSPA4 HTR2C KCNH8 LMX1B MAGEC2 NHSL1 NTRK3 PRKCA SLIT3 SOX21 WSCD2 ZFHX4 ZNF33B

Gene set: Iron deficiency anemias, unspecified or not due to blood loss
